# cytokine activity

Organism: Homo sapiens
Source: Harmonizome dataset GO Molecular Function Annotations 2015
Set type: molecular function

Functions to control the survival, growth, differentiation and effector function of tissues and cells. (Gene Ontology, GO_0005125)

Genes (210):
ADIPOQ, AIMP1, AREG, BMP1, BMP10, BMP15, BMP2, BMP3, BMP4, BMP5, BMP6, BMP7, BMP8A, BMP8B, C1QTNF4, C5, CCL1, CCL11, CCL13, CCL14, CCL15, CCL16, CCL17, CCL18, CCL19,
CCL2, CCL20, CCL21, CCL22, CCL23, CCL24, CCL25, CCL26, CCL27, CCL28, CCL3, CCL5, CCL7, CCL8, CD40LG, CD70, CER1, CKLF, CLCF1, CMTM1, CMTM2, CMTM3, CMTM4, CMTM5, CMTM6,
CMTM7, CMTM8, CRLF1, CSF1, CSF2, CSF3, CTF1, CX3CL1, CXCL1, CXCL10, CXCL11, CXCL12, CXCL13, CXCL14, CXCL16, CXCL2, CXCL3, CXCL5, CXCL6, CXCL8, CXCL9, EBI3, EDN1, FAM3B, FAM3C,
FAM3D, FASLG, FGF2, FLT3LG, GDF1, GDF10, GDF11, GDF15, GDF2, GDF3, GDF5, GDF6, GDF7, GDF9, GPI, GREM1, GREM2, GRN, HMGB1, IFNA10, IFNA14, IFNA16, IFNA17, IFNA2, IFNA21,
IFNA4, IFNA5, IFNA6, IFNA7, IFNA8, IFNB1, IFNE, IFNG, IFNK, IFNL1, IFNL2, IFNL3, IFNL4, IFNW1, IL10, IL11, IL12A, IL12B, IL13, IL15, IL16, IL17A, IL17B, IL17C, IL17D,
IL17F, IL18, IL19, IL1A, IL1B, IL1RN, IL2, IL20, IL21, IL22, IL23A, IL24, IL25, IL26, IL27, IL3, IL31, IL32, IL33, IL34, IL36A, IL36B, IL36G, IL36RN, IL37,
IL38, IL4, IL5, IL6, IL7, IL9, INHA, INHBA, INHBB, INHBC, INHBE, KITLG, LEFTY1, LEFTY2, LIF, LTA, LTB, MIF, MSTN, NAMPT, NDP, NODAL, NRG1, OSM, PF4,
PF4V1, PPBP, SCG2, SCGB3A1, SECTM1, SLURP1, SPP1, TGFB1, TGFB2, TGFB3, THNSL2, THPO, TIMP1, TNF, TNFRSF11B, TNFSF10, TNFSF11, TNFSF13, TNFSF13B, TNFSF14, TNFSF15, TNFSF18, TNFSF4, TNFSF8, TNFSF9,
TSLP, TXLNA, VEGFA, VSTM1, WNT1, WNT2, WNT5A, WNT7A, XCL1, XCL2

Link: http://amigo.geneontology.org/amigo/term/GO:0005125
